CIMETIDINE
Homo sapiens, Probes & Drugs

Targets (24):
- SLC29A4 (solute carrier family 29 member 4): inhibitor
- SLC22A8 (solute carrier family 22 member 8): cellular pActivity 4.16
- HRH2 (histamine receptor H2): antagonist; biochemical pActivity 6.85; cellular pActivity 6.15; drug target
- ATP4A (ATPase H+/K+ transporting subunit alpha): biochemical pActivity 6.09
- LMNA (lamin A/C): biochemical pActivity 5.3
- APEX1 (apurinic/apyrimidinic endodeoxyribonuclease 1): biochemical pActivity 4.4
- SLC47A2 (solute carrier family 47 member 2): inhibitor; biochemical pActivity 5.1; cellular pActivity 4.41
- TSHR (thyroid stimulating hormone receptor): biochemical pActivity 5.8
- ATP4B (ATPase H+/K+ transporting subunit beta): biochemical pActivity 6.09
- GLA (galactosidase alpha): biochemical pActivity 4.65
- MEN1 (menin 1): biochemical pActivity 5.2
- SLC47A1 (solute carrier family 47 member 1): inhibitor; biochemical pActivity 6.0; cellular pActivity 5.58
- FFP: biochemical pActivity 4.4
- SLC22A2 (solute carrier family 22 member 2): cellular pActivity 4.44
- CYP2C19 (cytochrome P450 family 2 subfamily C member 19): biochemical pActivity 4.5
- CYP2D6 (cytochrome P450 family 2 subfamily D member 6 (gene/pseudogene)): biochemical pActivity 4.11
- ADRA1A (adrenoceptor alpha 1A): biochemical pActivity 5.47
- SMN1 (survival of motor neuron 1, telomeric): biochemical pActivity 4.6
- CYP3A4 (cytochrome P450 family 3 subfamily A member 4): biochemical pActivity 4.8
- CHRM1 (cholinergic receptor muscarinic 1): biochemical pActivity 7.05
- KMT2A (lysine methyltransferase 2A): biochemical pActivity 5.2
- SLC22A1 (solute carrier family 22 member 1): cellular pActivity 5.74
- CYP1A2 (cytochrome P450 family 1 subfamily A member 2): biochemical pActivity 4.3
- PDE4A (phosphodiesterase 4A): biochemical pActivity 5.6
